Organism: Arabidopsis thaliana
Source: Plant Cistrome DAP-seq (O'Malley et al. 2016)
Assay: DAP-seq on PCR-amplified, unmethylated leaf genomic DNA
Peaks: 3681
Target rule: peak summit from 1,000 bp upstream to 200 bp downstream of the gene start

Genes with a peak near their start (1383):
AT3G61010, SQE2, AT1G34630, AT5G17165, AT5G21960, AT2G28600, AT5G38370, CDKC2, CKB1, PP2-B10, AT2G17630, PME3, AT5G49840, IMD2, AT1G03740, AT5G57890, AT1G56060, PLP3b, AT5G60820, FRO3, RHA3A, CLV1, AT3G17152, TIL1, AT1G01453,
AT1G08270, HEN2, AT1G80060, BBX16, AT4G10950, AT3G62710, AT5G02960, BCDH BETA1, NRPC1, AT3G48600, RFNR1, Phox4, AT5G16420, AT4G35850, GGPS6, AT5G41750, AT2G47960, AT2G13422, AT1G55880, AT3G02530, LCBK1, AT4G24175, RIC7, AT4G14240, SKS2,
AT5G55040, AT2G39670, AT-IE, AT1G80540, AT1G32920, HXK3, AT5G12010, BXL1, AT4G23540, ENODL17, AT3G10030, AT3G22410, GDI, AT3G09570, AT5G06120, AT3G02430, AT5G41940, AT1G20515, AT3G58140, AT1G24350, AT1G29952, AT2G17442, AT1G11640, AT1G47271, VAT1,
EMB2219, AT2G34580, RABA1g, AT3G01720, ERF10, AT2G16365, AT1G64830, ATPC2, AT1G65280, AT1G66620, STN8, AT2G46550, AT4G40065, AT1G64107, DYW1, AT5G48710, AT3G02740, AT3G47530, HP6, CLPB3, AT4G16040, SHW1, AT5G66080, AT5G06210, AT5G08720,
AT3G14390, AT1G74240, CYP71B21, CKA2, AT5G51560, AT4G05090, PAL2, TLP11, HB-1, AT5G66840, TT4, OFP12, APK2A, EIF2, AT1G08710, TMM, SIB1, AT1G14780, AT5G51920, E1 ALPHA, AT1G12030, AT1G67792, AT3G57210, UBC25, AT4G01328,
PDF1A, HA5, MYB120, AT1G55205, PDLP7, AT1G72530, TOPII, FOLT1, ARP5, AT4G36750, AT2G02400, FEZ, NTRA, AT5G47090, ENODL16, AT1G16445, AT5G48175, HDG3, AT5G18180, PCK2, AT5G06280, AT1G20290, NCED3, AT5G11850, AT1G23590,
AT3G16300, AT3G12390, AT5G55210, AT2G16240, SPPL5, AT5G42092, AT4G02200, PIPK11, GATL5, RSW10, AT2G43770, NF-YC4, AT3G59300, AT3G54625, AlaAT1, AT5G65570, AT4G37660, AT1G25682, TAF11b, NTRB, AT5G44760, AT1G19980, J20, AT5G62150, AT4G35730,
AT2G43140, PGIP1, COL3, AT3G21290, AT1G33840, AT1G74929, KT5, AT1G62150, AT5G04970, AT3G17410, AT4G38825, AT3G18190, RBOHB, AT1G71850, ENODL7, AT1G30800, AT3G52730, PRF3, AT1G06840, AT2G38330, PLC5, ABR1, AT2G16190, SDH2-2, BSK1,
AT3G29300, WRKY35, PIRL2, ASA1, TPS11, AT5G16286, EXPA9, AT5G01780, AT3G63400, AT5G04420, SUVH6, AT1G53760, AT5G02450, AT3G50895, AT5G17070, UGE2, AT4G31010, LRX3, MGT4, AT4G33930, AT5G25754, VPS35C, AT4G27530, AT4G29415, AT3G16990,
AT5G49138, PSBR, ABCG31, AT2G44065, AT2G48080, AT2G46290, AT2G47850, AT5G59850, AT4G25835, AT1G32690, AT3G19630, AT3G15055, AT1G27050, AT5G07650, AT4G39590, AT5G46390, AT4G19140, AT3G06210, AT2G35075, AT4G17453, AT1G47390, AT5G01910, AT5G38360, AT5G65180, AT3G59068,
AT3G09060, PSAO, WRKY24, CalS7, KDTA, AT5G14680, AT1G53080, CPB, AT5G27990, ERF13, AT3G55580, AT1G11630, AT1G02960, AT1G16290, AT2G02061, PPa6, SIR, HAG1, AKR4C11, AT1G75420, AT3G52790, AT2G35410, AT1G68110, AT5G08050, CYP709B2,
AT3G01472, PRA1.B1, AT5G43960, AT5G05370, AT1G80470, AT3G21215, RPT4A, BRCC36A, AT5G02570, AT5G46380, GTE8, AT5G21970, AT5G04170, NTMC2T5.1, AT2G44370, SUS2, AT5G62200, AT5G61490, AT1G64120, Tic20-I, BIP3, AT3G17720, AT3G28950, AT3G30235, AT2G42020,
GEM, MAPKKK15, AT2G01010, AT1G66820, RAD23C, AT1G79915, AT4G39870, AT5G38212, TOM5, SP1L4, WIP3, AT1G21327, AT1G77550, PRF5, XIF, GTR2, HBP5, AT4G38030, LSP1, TAR1, AT4G34265, AT1G30880, AT1G74330, AT1G02060, CaS,
AT3G24516, ENODL2, AT3G01060, AT1G73110, ATGSTF13, AT1G53780, AT2G47844, ATRER1C1, AT3G57700, AT3G01740, AT4G39570, AT3G10986, BBX10, AT5G06110, LTI30, AT5G44540, AT5G20890, AP1, AT3G23940, HRS1, AT5G03870, AT4G02940, AT4G16215, AT2G34610, AT3G08630,
BEN1, PLA-I{beta]2, PDIL5-1, NAC3, AT2G01023, AT1G42480, AT2G46915, AT3G58450, CRY3, DEAR2, AT4G38932, AT5G38500, AT1G29740, AT5G02090, Tic20-II, AT3G47890, PIN1, AT4G06701, AT5G18790, UMAMIT43-psi, AT5G22620, AT5G19300, AT2G33550, NEK3, AT1G05925,
CNGC18, AT3G58600, AT5G06043, PDE247, STT3A, CXIP4, FIP1, SKIP4, AT1G68500, AT2G16230, SK21, XXT4, AT5G47930, CSLE1, AT3G22670, AT1G08280, AT1G19470, ACBP3, AT3G58440, AT2G39280, CBSX4, AT2G03250, EXO84B, AT3G49490, BON2,
AT1G47900, AT3G08880, AT4G34320, AT1G56140, AT5G09390, RBP45A, AGL62, AT2G44130, IQD27, ISPF, AT5G16410, IRX14-L, AT2G04790, AT3G55690, RPSAb, AT2G46308, AT1G29250, FHIT, AT4G40070, AT1G72790, AT5G08415, AT4G37380, MEE32, AT1G65240, AT2G25560,
AT1G78910, CIL, AT3G43250, ASA2, AT3G15200, WOX14, AT5G39020, AT5G67430, SULTR3;1, AT2G20360, HXK2, AT3G02760, AT4G10730, AT5G67220, AT2G36770, AT3G11460, AT1G50510, AT1G16650, CFM2, AT2G19180, AT1G33100, AT2G35460, AT5G24460, AT2G33793, NF-YC7,
AT3G41762, PHB4, FADA, MIR864, AT3G18230, AT2G46300, AT5G17560, AT1G21770, AT3G08640, AT2G47340, AT1G68200, AT4G29410, SYN1, AT5G28750, AT5G22140, NUP1, MSRA5, AT4G11270, AT2G47530, AT3G09630, AT1G04778, AT2G37310, AT3G26580, AT1G13910, AT2G44060,
TIM9, AT1G44780, SRC2, AT1G11930, AtS40-3, AT3G15780, CAT5, AT5G60840, AT3G48800, AT5G10340, AT1G15240, AT2G40450, AT1G73550, CPL2, AT5G64730, AT3G05620, AT3G50270, AT1G06925, WOX1, AT1G76920, PP2-A15, CKX7, AT1G11220, AT2G17360, IQD5,
AT1G18680, AT5G55060, AT1G02370, UBC32, RHD1, PFN2, XT1, AT3G27420, AT1G61770, NAC102, EXL2, AT4G02655, MAC5A, AT3G53140, AT5G22280, AT3G09550, AT1G03280, AT3G01860, AT2G18410, ATPUP13, AT1G80960, RS2Z32, UBC37, MYC3, AT1G21680,
IMD1, AT5G49555, AT3G57020, AT1G80325, AT4G24320, PFD3, GSL1, AT5G65560, AT5G52380, AT5G63380, PP2-A1, AT3G24068, AT2G25800, AT1G51990, AT3G29310, AT5G18540, AT2G35450, AT5G38980, AT1G72855, AT1G74060, AT1G75000, AGD6, AT1G52750, AT1G32172, UMAMIT1,
AT1G79420, AT2G33847, CKA3, AT5G53895, AT1G62160, AT2G28460, AT4G02820, AT4G13720, DRNL, ATL63, AT3G04525, AT5G40670, AT5G25080, AT5G22150, AT2G34585, PnsB1, GLT1, AT3G60270, Cand6, AT5G44310, AT1G34150, NAGS2, SPDS2, AT2G16710, AT2G23070,
AT2G31018, RABA4B, AT2G01480, AT5G48590, NIP3;1, GRX4, AT1G56180, AT3G08530, AT4G28564, DHNAT2, AT1G76250, AT5G10700, PRA1.F1, PFK6, AT1G15540, AT3G24860, CPK16, AT1G31835, AT4G38710, SRO2, LHCB4.2, AT2G17350, AT1G19230, ABCI21, AT1G64620,
PAP23, DIN11, AT3G52765, AT3G52470, PLDBETA1, AT1G07476, AT5G27510, AT2G23100, AT3G26610, SEF, LST8-1, AT1G23390, AT5G64540, AT2G28920, AT5G20740, AT2G21700, AT1G13380, AT3G56840, ATSUV3, LON3, PEX13, AT3G05540, AT2G02410, MIF3, AT1G30130,
AT3G02650, AT1G56700, CCS, ABCB29, AT3G03130, AT3G58110, PME38, NRAMP3, MTR4, AT4G15810, EXP3, AT3G24508, AT2G41120, AT3G15260, AT4G29310, AT4G07820, BGLU46, AT3G26147, AT1G19970, PHT3;3, AAP8, AT3G57220, AT3G02645, AT5G03944, HSA32,
AT5G01175, FKBP15-2, NOXY2, RBL7, EPS1, TBL45, AT1G53785, AT3G07460, WTF1, AT2G29810, ABO5, PP2-B1, AGL43, AT5G23480, AT5G20430, AT1G75360, AT3G53890, AT5G08420, AT2G16510, FBS4, AT4G28430, AT5G14730, AT3G61790, AT3G28810, AT4G18460,
EDA9, AT5G16960, AT5G66090, AT5G11620, AT1G44960, AT4G25410, AT1G62730, MIR172b, TET12, AT2G19630, PGP1, GEA6, FtsHi1, AT1G01910, AT5G03030, AT4G39550, AT5G01670, AT2G32600, FLA17, AT2G32415, UGT71C3, AT3G45770, TAF15b, AT3G51190, BT1,
AT1G01920, AT1G64130, SYNC3, ARL1, AT3G01850, XIA, AT2G33180, AGP16, PUP10, AT3G26130, AT3G29305, AT5G42280, AT3G61680, ERF71, AT5G55855, XPO1A, AT5G38400, AT1G16310, AT3G58470, AT3G01620, AT4G27350, AT1G31840, AT5G25800, AT1G28570, AT2G44255,
PAD1, AT5G14011, AT1G29760, RABH1c, AT4G13710, CDC48C, AT1G17350, SD3, AT1G05930, SQE3, AT4G38670, AT2G08986, PGL34, MYBC1, KRP2, AT2G30000, SKIP6, DHS1, FAS2, AT3G26700, HIT3, AT5G42420, PYL7, AT3G58610, AT4G24231,
BPS2, AT4G01040, ATPQ, AT3G04500, TMN7, MAPKKK18, AT1G73875, AT4G34310, AT1G08390, TLP2, AT3G20460, AT1G55890, BET10, AT1G65080, AT5G03560, AR401, IPP2, AT2G01020, AT3G09430, SFC, AT3G13740, CHR42, AT5G62080, AT1G29951, AT4G36808,
AT3G56120, DEG6, NAC070, AT5G20660, AT4G09630, AT5G61180, AT1G53325, AT1G79075, GG1, STE1, AT1G34580, AT5G54870, AT2G31920, AT2G35540, AT5G67020, LOX1, EC1.5, AT4G02370, AT5G26830, AT1G55950, AT5G50030, CMT2, DGD1, AT1G52390, AT1G27880,
AT3G01630, AT1G79870, PAP9, CTF18, TOM7-2, AT2G35920, AT5G08055, FHY1, AT4G13590, XRCC3, AT3G52480, AT4G00040, PLMT, AT1G12180, AT1G55030, AT3G41768, AT1G66130, AT1G73320, AT1G04945, AT3G27340, AT1G04930, AT5G40660, AT4G07950, AT2G21690, SPPL4,
AT3G06890, AT1G19460, AT1G15385, AT1G72900, AT3G02790, AT2G46930, APEM9, ACR11, AT1G64490, ARI9, UGP1, AT5G19570, GTA2, AT1G03560, AT3G58660, AT1G54680, AT4G19940, AT1G33415, AT4G13010, AT5G58480, TRXF1, AT1G11540, ATERDJ3A, TOM22-V, AT5G49500,
AT3G48810, AT2G21960, AT3G58760, AT5G15070, MRPL11, AT3G01520, CLE40, AT3G60200, AT1G27530, AT5G15060, FH4, CYP38, AT5G41980, TERT, AT1G14686, AT1G27060, AT3G56870, AT4G26410, AT1G10770, COAD, AT3G04490, NPX1, AT3G24040, PEX19-2, AT3G45110,
AT2G47250, AT3G44704, ATZW10, AT5G59060, GS1, AT2G34530, AT1G05780, LBD11, UMAMIT9, AT5G61495, AT2G15610, AT1G80720, SUVH3, AT5G63480, LBD4, AT1G16260, AT2G26160, AT2G16586, AT3G47070, AT3G07910, mtLPD1, AT5G67170, AT1G13610, SNRK2.4, AT1G33330,
AT3G47540, DRS1, ACI1, AT1G77122, SKOR, MAA3, FUT12, IPK2a, AT1G75890, AT3G28200, AT1G29160, PYL13, APR2, AT1G32570, OGG1, AT5G25070, PRA1.E, ALPHA-VPE, RARE1, AT3G04650, UCP3, AT4G15820, AT2G41760, VND1, AT5G16235,
AT5G64640, AT3G62360, RLP45, AT5G40645, AT3G06570, AT2G06000, AT5G10710, AT1G51550, SNF7.1, AT1G29030, AT4G25070, AT1G42430, AT3G52260, AT4G03950, AT1G45110, PERK14, TCP8, AT5G05550, AT2G47370, CYP89A2, FEY, SK13, AGP20, AT1G07070, AT4G21065,
AT1G65230, RAP2.9, AT2G41130, MRH2, OTP43, MPK17, AT1G15150, AT4G08540, AT2G23321, HK5, AT1G47389, CEN2, PSAH-1, AT5G09655, UDG4, AT5G09560, FRI, AT3G58020, AT2G47380, HEB1, AT4G05091, PIP1;5, ABCB20, AT3G12345, AT1G32420,
GLIP6, AT1G77570, AT4G11655, AT3G61930, AT1G19900, AT2G34970, AT1G29950, AT1G02330, TAPX, AT5G04160, AT1G23250, AT1G68580, AGO1, AT5G40847, CINV1, AT2G39630, AT1G62181, AT3G48490, AT1G31870, AT5G20370, 2-Cys Prx B, DDB2, AT5G57410, AT5G27860, ATVPS33,
EDA10, DI21, PBD2, AT3G58795, AT5G03460, AT4G35725, AT4G02160, AT5G03660, AT2G04090, AT3G46080, HIT1, HB-7, PCR1, AT2G06562, AT1G48570, GAUT3, AT1G15970, AT1G80580, AT4G20760, AT2G31410, LTP, AT5G03090, AT3G03460, NAC004, AT3G02930,
AT1G53330, PABN1, AT4G17760, CYP71A19, AT4G12060, AT3G47610, AT3G58480, AT3G44830, AT1G44920, CSP41A, FTRA1, AT3G60410, AT1G49170, EMB3143, CKX3, GPP1, DEG15, AT1G47497, IAR4, POK2, GAPCP-2, GRF6, COL5, AT3G07250, HRD,
AT5G19050, PHB3, AT1G51580, AT5G51770, AT5G59070, AT5G18525, AT3G45310, AT3G05570, AtCaN2, WRKY7, AT4G12240, DAU2, MYB25, AT5G09540, AT4G16748, AT3G48620, MAP1B, AT1G67785, AT3G50140, AT2G36130, sks5, AT1G19960, AT1G15230, AT5G04000, AT1G44224,
AT3G45490, AT4G18465, AT3G41979, E2F3, AT1G77420, AT4G11745, AT2G13440, Y14, PSB27, AFH14, KAT3, AT5G59960, RPT6A, PRF1, AT3G25805, AT3G09410, AT1G78990, IMS1, AT5G19900, AT5G16285, AT5G67411, AT5G64541, PUB24, AT3G13030, AT3G02420,
CSLB01, AT4G33355, AOX1A, AT5G20060, AT5G63085, BZIP25, AT5G22730, AT1G20300, AT5G10625, AT1G04590, LACS6, GLY1, DAA1, AT5G55220, UGT85A5, AT5G16860, AT5G22870, AT5G67290, AT5G49560, AT3G55680, ELF9, TMN1, AT2G05760, LEW3, AT2G01021,
UNE18, AT5G65615, AT3G22980, UMAMIT44, AT5G09380, AT3G21140, ENO1, GCL2, AT2G41640, AT1G15930, AT2G07363, ABCG32, AT2G23060, AT5G06810, AT1G51370, TRM25, AT4G04925, LFR, XIC, PTP1, AT5G03010, AT1G03940, AT2G27290, MS5, AT4G09160,
ORP1A, bZIP16, AT4G39700, AT3G05937, ZFP8, DFO, AT4G33940, CHR40, PDS1, AT4G00342, AT4G13820, AT2G20920, AT3G10526, AT3G27416, ALKBH2, AT3G07340, AT1G53633, AT5G57535, CLH1, AT1G04770, AT1G27135, AT5G65340, AT4G19900, AT4G08867, AT3G04854,
MKK5, AT4G17540, RABH1a, AT1G71140, AT1G19680, AT3G45880, ERL2, AT3G57570, AMT1;3, AT5G64710, AT1G13390, AT5G50780, AT5G67090, AGP23, AT2G02835, AT5G10410, AT3G27330, AT5G44220, AT5G51900, XTH12, AT1G73050, EFS, SHH2, ELO3, AT3G10680,
AT2G21237, MKK7, AT4G21310, AT5G18800, AT5G22070, AT5G64320, LCBK2, AT2G41225, AT3G52105, AT3G28330, AT2G45920, AT1G26100, AT5G34869, RAD51C, AT5G50860, UBP7, NF-YB12, PDE312, MIR845a, AT1G30890, AT5G61865, AT5G07152, AT5G62650, AT5G24690, AT2G23540,
PYRB, AT3G51450, AT3G41761, AT3G03150, AT2G23110, ATS2, AT1G72160, eIFiso4G2, AT2G44640, AT3G61560, AT3G19400, RAB18, AT2G46900, AT1G13350, AT1G04445, GPAT6, AT1G18270, ROC3, AT1G63980, ICK1, AT5G55610, AT2G21190, AK-LYS1, AT3G03456, SAR1,
MIR162a, AT5G24570, AT3G03160, AT4G01575, AT3G11450, AT3G54100, NF-YA6, SMT1, AT1G74780, AT5G49430, RAB1C, AT1G12170, UBC28, AT1G51570, AT5G43245, PRMT10, AT4G19130, AT3G13882, AT3G62200, ABCI7, AT3G62370, AT2G37320, AT4G23103, MEE12, TT5,
AT5G11230, HDG12, AT5G07890, AT2G18400, AT5G61412, AT3G24506, AT3G42660, AT4G25170, AT4G22350, RALFL25, HLS1, WRKY58, PK1, ASHR2, PSKR2, AT2G44630, NDL1, AT3G56470, AT5G38990, HVA22K, AT1G03810, AT1G16270, AT2G40600, PEP, AT5G19680,
ERF14, AT5G63690, AT1G47310, PAL1, AT1G64618, NUDX25, TET13, AT4G07932, AT5G60030, AT5G49435, AT2G18200, AT1G33860, GIK, EMB2771, AT3G19360, RDM1, GCH, AT5G63080, AT2G23672, EMB2421, AT5G14720, AT2G02370, RPE, AT1G14470, AT5G65550,
AT4G31340, AT5G60460, UGT85A7, AT5G25990, AT5G43420, AT1G71180, SCO1, AT1G77480, AT5G66860, HKL1, AT1G19210, CAT6, AT3G50790, GulLO4, UBP2, AT5G54540, AT5G28615, ROPGEF12, emb1473, AT3G55600, ACD11, AT4G28180, ERF11, AT1G15530, AT1G79070,
CIPK7, B73, AVA-P4, AT5G30495, AT5G32470, Cand7, AT3G06390, AT5G13920, AT5G51980, MED22B, AT1G65070, GLX1, AT5G37050, AT5G45200, AT4G30780, AT5G27980, AT2G10608, SYP42, AT1G44770, UGT88A1, AGL93, AT4G39986, AT1G10980, AT2G37362, HSF1,
AT4G38040, AT1G14345, AT3G56830, AT1G72170, AT2G45315, AT3G05545, AT2G46250, LSU1

Regulon: ERF7 binding targets
Family: AP2EREBP
Product: ethylene response factor 7
GEO sample: GSM1925106
